positive regulation of cell adhesion molecule production (GO:0060355)
Homo sapiens, miEAA, GO Annotations mature

microRNAs (3):
hsa-miR-144-3p, hsa-miR-506-3p, hsa-miR-520c-3p
